# Abnormal dental pulp morphology

Organism: Homo sapiens
Source: Human Phenotype Ontology gene annotations

An abnormality of the dental pulp.

Genes with this phenotype in their diseases (2):
- FGF3 (fibroblast growth factor 3): Otodental syndrome (ORPHA:2791, very frequent)
- NF1 (neurofibromin 1): Neurofibromatosis type 1 due to NF1 mutation or intragenic deletion (ORPHA:363700, occasional)

Further genes annotated to more specific terms (61):
- FGFR1 (fibroblast growth factor receptor 1)
- TP63 (tumor protein p63)
- SSUH2 (ssu-2 homolog)
- OCRL (OCRL inositol polyphosphate-5-phosphatase)
- DLX3 (distal-less homeobox 3)
- PAX9 (paired box 9)
- RAI1 (retinoic acid induced 1)
- CTC1 (CST telomere replication complex component 1)
- C1R (complement C1r)
- NOP10 (NOP10 ribonucleoprotein)
- WDR35 (WD repeat domain 35)
- TERC (telomerase RNA component)
- LETM1 (leucine zipper and EF-hand containing transmembrane protein 1)
- BRF1 (BRF1 general transcription factor IIIB subunit)
- GREM2 (gremlin 2, DAN family BMP antagonist)
- SMOC2 (SPARC related modular calcium binding 2)
- PEX6 (peroxisomal biogenesis factor 6)
- IRF6 (interferon regulatory factor 6)
- EDARADD (EDAR associated via death domain)
- DSPP (dentin sialophosphoprotein)
- PIGG (phosphatidylinositol glycan anchor biosynthesis class G (EMM blood group))
- LRP6 (LDL receptor related protein 6)
- NHP2 (NHP2 ribonucleoprotein)
- WNT10A (Wnt family member 10A)
- TGFA (transforming growth factor alpha)
- COL5A1 (collagen type V alpha 1 chain)
- USB1 (U6 snRNA biogenesis phosphodiesterase 1)
- CTBP1 (C-terminal binding protein 1)
- TYMS (thymidylate synthetase)
- KCTD1 (potassium channel tetramerization domain containing 1)
- DKC1 (dyskerin pseudouridine synthase 1)
- WRAP53 (WD repeat containing antisense to TP53)
- COL1A1 (collagen type I alpha 1 chain)
- ACD (ACD shelterin complex subunit and telomerase recruitment factor)
- LEF1 (lymphoid enhancer binding factor 1)
- CPLX1 (complexin 1)
- VPS4B (vacuolar protein sorting 4 homolog B)
- FAM20A (FAM20A golgi associated secretory pathway pseudokinase)
- IFT43 (intraflagellar transport 43)
- RTEL1 (regulator of telomere elongation helicase 1)
- C1S (complement C1s)
- GJA1 (gap junction protein alpha 1)
- TERT (telomerase reverse transcriptase)
- WDR19 (WD repeat domain 19)
- EDA (ectodysplasin A)
- COL5A2 (collagen type V alpha 2 chain)
- GALNT3 (polypeptide N-acetylgalactosaminyltransferase 3)
- IFT122 (intraflagellar transport 122)
- NEK1 (NIMA related kinase 1)
- SUMO1 (small ubiquitin like modifier 1)
- TINF2 (TERF1 interacting nuclear factor 2)
- PEX1 (peroxisomal biogenesis factor 1)
- NSD2 (nuclear receptor binding SET domain protein 2)
- WNT10B (Wnt family member 10B)
- MSX1 (msh homeobox 1)
- PARN (poly(A)-specific ribonuclease)
- IFT52 (intraflagellar transport 52)
- NELFA (negative elongation factor complex member A)
- NPM1 (nucleophosmin 1)
- LAMB3 (laminin subunit beta 3)
- CHD3 (chromodomain helicase DNA binding protein 3)

Identifier: HP:0006479
Synonyms: Abnormality of the dental pulp; Abnormality of tooth pulp
Parent terms: is a Abnormality of dental structure
Child terms with annotated genes: Taurodontia (55); Pulp calcification (9); Pulp obliteration (3); Thistle tube shaped pulp (1)
